Relations of Homo sapiens PPM1N in curated interaction databases, through Pathway Commons

PPM1N interacts with DDX39A (BioGRID) [PMID 32393512]; NCL (IntAct/BioGRID) [PMID 30021884].